microRNA set: MIR5595
Species: Arabidopsis thaliana
Database: miEAA, miRBase Family precursor

microRNAs (2):
ath-MIR5595a, ath-MIR5995b
